Organism: Homo sapiens
Source: Probes & Drugs

Targets (6):
- CAMK2B (calcium/calmodulin dependent protein kinase II beta): inhibitor; biochemical pActivity 6.25
- JAK1 (Janus kinase 1): cellular pActivity 6.08
- JAK2 (Janus kinase 2): inhibitor; cellular pActivity 6.32
- JAK3 (Janus kinase 3): inhibitor; cellular pActivity 7.5
- PBK (PDZ binding kinase): inhibitor; biochemical pActivity 5.71
- PKN1 (protein kinase N1): inhibitor; biochemical pActivity 5.94

Compound: PFE-PKIS 34
